Organism: Mus musculus
Source: Mouse Genome Informatics, Mammalian Phenotype annotations of single-gene genotypes

Genes whose perturbation gives this phenotype (1):
- Fgfr1 (fibroblast growth factor receptor 1): Fgfr1<tm2Jrt>/Fgfr1<tm2Jrt> PMID:12514106

Further genes annotated to more specific terms (5):
- Nkx3-2 (NK3 homeobox 2)
- Gas1 (growth arrest specific 1)
- Foxc2 (forkhead box C2)
- Tshz1 (teashirt zinc finger family member 1)
- Tbx1 (T-box 1)

Phenotype: small gonial bone
reduced size of the investing bone that lies on the surface of the malleus
Identifier: MP:0030125
Synonyms: decreased gonial bone size; decreased gonium size; reduced gonial bone size; reduced gonium size; small gonium
Parent terms: is a abnormal gonial bone morphology; is a small middle ear ossicles
Child terms with annotated genes: gonial bone hypoplasia (5)
